Organism: Homo sapiens
Source: Harmonizome dataset GeneRIF Biological Term Annotations
Set type: biological term
Association: gene-biological term associations from literature-supported statements describing functions of genes
Measurement: association by literature curation

Genes (7):
OPRL1, MAPK1, F2, ROCK1, CHRNA3, CHRNB2, COCH

Gene set: basilar
